DNA endoreduplication
Caenorhabditis elegans, Gene Ontology annotations

Regulated re-replication of DNA within a single cell cycle, resulting in an increased cell ploidy. An example of this process occurs in the synthesis of Drosophila salivary gland cell polytene chromosomes.

Identifier: GO:0042023
Synonyms: DNA endoreplication; DNA re-duplication
Parent terms: is a cell cycle DNA replication
Aspect: biological process
Evidence codes: IMP mutant phenotype

Genes annotated directly (1):
- cye-1 (G1/S-specific cyclin-E): involved in, IMP PMID:10952902
